# LGI-ADAM interactions

Organism: Rattus norvegicus
Source: Reactome, Enrichment Map gene sets
Note: members projected from human orthologs

Genes (14):
- Adam11 (ADAM metallopeptidase domain 11)
- Adam22 (ADAM metallopeptidase domain 22)
- Adam23 (ADAM metallopeptidase domain 23)
- Cacng2 (calcium voltage-gated channel auxiliary subunit gamma 2)
- Cacng3 (calcium voltage-gated channel auxiliary subunit gamma 3)
- Cacng4 (calcium voltage-gated channel auxiliary subunit gamma 4)
- Cacng8 (calcium voltage-gated channel auxiliary subunit gamma 8)
- Dlg4 (discs large MAGUK scaffold protein 4)
- Lgi1 (leucine-rich, glioma inactivated 1)
- Lgi2 (leucine-rich repeat LGI family, member 2)
- Lgi3 (leucine-rich repeat LGI family, member 3)
- Lgi4 (leucine-rich repeat LGI family, member 4)
- Stx1a (syntaxin 1A)
- Stx1b (syntaxin 1B)

Identifier: R-RNO-5682910.1
